nucleotide transport
Candida dubliniensis CD36, Gene Ontology annotations

The directed movement of a nucleotide, any compound consisting of a nucleoside that is esterified with (ortho)phosphate, into, out of or within a cell.

Identifier: GO:0006862
Parent terms: is a organophosphate ester transport; is a nucleobase-containing compound transport
Child terms with annotated genes: purine nucleotide transport (1); nucleotide transmembrane transport (1)
Aspect: biological process
Evidence codes: IEA electronic annotation

Genes annotated directly (2):
- CD36_23690 (NAD+ transporter): acts upstream of or within, IEA
- CD36_71700 (flavin adenine dinucleotide transporter): acts upstream of or within, IEA

Further genes annotated to more specific terms (1):
- PET9 (ADP/ATP carrier protein)
